# AUGGCUG

Organism: Gallus gallus
Source: miEAA, miRBase Seed family mature

microRNAs (1):
gga-miR-7461-3p
